Organism: Mus musculus
Source: Enrichr library miRTarBase 2017
Set type: experimentally supported targets of a microRNA
Resource: http://mirtarbase.mbc.nctu.edu.tw/

Genes (13):
Pik3r2, Hoxa9, Errfi1, Runx1, Irs1, Fzd7, Itga11, Adam9, Dnmt1, Vegfa, Spred1, Tal1, Ston1

Set: mmu-miR-126a-3p
